CHEMBL3422010
Homo sapiens, Probes & Drugs

Targets (9):
- CYP1A2 (cytochrome P450 family 1 subfamily A member 2): biochemical pActivity 4.58
- CYP2C19 (cytochrome P450 family 2 subfamily C member 19): biochemical pActivity 4.47
- CYP2C9 (cytochrome P450 family 2 subfamily C member 9): biochemical pActivity 4.68
- CYP3A4 (cytochrome P450 family 3 subfamily A member 4): biochemical pActivity 4.3
- KCNH2 (potassium voltage-gated channel subfamily H member 2): biochemical pActivity 4.62; cellular pActivity 4.62
- NK-3: biochemical pActivity 7.7
- TACR1 (tachykinin receptor 1): biochemical pActivity 4.9; cellular pActivity 4.9
- TACR2 (tachykinin receptor 2): biochemical pActivity 4.88; cellular pActivity 4.85
- TACR3 (tachykinin receptor 3): biochemical pActivity 7.8; cellular pActivity 7.85
